# TG(20:4(8Z,11Z,14Z,17Z)/18:3(6Z,9Z,12Z)/22:6(4Z,7Z,10Z,13Z,16Z,19Z))

Organism: Homo sapiens
Source: Harmonizome dataset HMDB Metabolites of Enzymes
Set type: metabolite
Association: protein-metabolite associations by manual literature curation
Measurement: association by literature curation

Genes (34):
APOA1, APOA4, APOA5, APOB, APOC3, APOE, CD36, CEL, CES1, CETP, CPT1A, CPT1B, CPT2, DGAT1, DGAT2, LIPA, LIPC, LIPE, LIPF, LIPG, LPL, MGLL, MOGAT1, MOGAT2, MOGAT3,
MTTP, P4HB, PLB1, PNLIP, PNLIPRP1, PNLIPRP2, PNPLA3, PNPLA4, SLC27A1

Link: http://www.hmdb.ca/metabolites/HMDB55619
